Disease: Congenital Cataracts, Facial Dysmorphism, and Neuropathy
Species: Homo sapiens
Database: Rat Genome Database disease ontology annotations
Identifier: DOID:9005826
Synonyms: CCFDN; CONGENITAL CATARACTS-FACIAL DYSMORPHISM-NEUROPATHY SYNDROME; Congenital cataract with facial dysmorphism and neuropathy
Parent terms: is a cataract; is a nervous system disease; is a Craniofacial Abnormalities
Evidence codes: EXP inferred from experiment; IAGP association of genotype and phenotype

Genes annotated directly (2):
- CTDP1 (CTD phosphatase 1): EXP from CTD PMID:16194727; IAGP from ClinVar; IAGP from OMIM; 3 more
- GJA3 (gap junction protein alpha 3): IAGP from ClinVar PMID:21031021
